# DRM complex

Organism: Canis lupus familiaris
Source: Gene Ontology annotations
Aspect: cellular component
Evidence codes: IEA electronic annotation

A transcriptional repressor complex that contains the lin-9, lin-35, lin-37, lin-52, lin-53, lin-5is involved in 4-, dpl-1 and efl-1 proteins, and is involved in cell fate specification.

Genes annotated directly (1):
- LIN52 (lin-52 DREAM MuvB core complex component): part of, IEA

Identifier: GO:0070176
Synonyms: DP/Rb/MuvB
Parent terms: is a RNA polymerase II transcription repressor complex
